microRNA set: GO0045542 positive regulation of cholesterol biosynthetic process
Species: Homo sapiens
Database: miEAA, miRWalk GO mature

microRNAs (13):
hsa-miR-30e-5p, hsa-miR-130b-3p, hsa-miR-7-5p, hsa-miR-124-3p, hsa-miR-148b-3p, hsa-miR-335-5p, hsa-miR-671-5p, hsa-miR-652-3p, hsa-miR-19b-3p, hsa-miR-30a-5p, hsa-miR-29b-3p, hsa-miR-128-3p, hsa-miR-92a-3p
